1st branchial arch maxillary component mesenchyme derived from neural crest
Mus musculus, Alliance of Genome Resources curated wild-type expression

Identifier: EMAPA:16393
Parent terms: is a 1st branchial arch mesenchyme derived from neural crest; part of 1st branchial arch maxillary component mesenchyme
Aspect: anatomical structure

Genes expressed here (12):
- Bmp4 (bone morphogenetic protein 4): (TS17, RNA in situ) PMID:8651889; (TS15, RNA in situ) PMID:8651889
- Crabp1 (cellular retinoic acid binding protein I): (TS16, immunohistochemistry) PMID:7729586
- Daam1 (dishevelled associated activator of morphogenesis 1): (TS17, RNA in situ) PMID:15533824; (TS15, RNA in situ) PMID:15533824
- Dusp6 (dual specificity phosphatase 6): (TS18, RNA in situ) PMID:18058922
- Kctd11 (potassium channel tetramerisation domain containing 11): (TS15, RNA in situ) PMID:12186855
- Lhx6 (LIM homeobox protein 6): (TS17, RNA in situ) PMID:9570771
- Lhx8 (LIM homeobox protein 8): (TS17, RNA in situ) PMID:9570771
- Msx1 (msh homeobox 1): (TS18, RNA in situ) PMID:1358591
- Msx2 (msh homeobox 2): (TS18, RNA in situ) PMID:1358591; (TS15, RNA in situ) PMID:1358591
- Pbx1 (pre B cell leukemia homeobox 1): (TS18, immunohistochemistry) PMID:11566859
- Snai2 (snail family zinc finger 2): (TS16, knock-in reporter) PMID:9659933
- Tfap2c (transcription factor AP-2, gamma): (TS15, RNA in situ) PMID:8808408
